sulfisoxazole
Homo sapiens, DSigDB

Evidence: ChEMBL activity

Targets (1):
- TSHR (thyroid stimulating hormone receptor): Potency 12589.3 nM
